Therapeutic Target Database, literature-reported target

Drugs by highest clinical status
Investigative: 2,4-bis-docosanoylamino-benzenesulfonate (inhibitor)

Function: Membrane glycoproteins implicated in the pathologic deposition of cholesterol in arterial walls during atherogenesis. Two types of receptor subunits exist. These receptors mediate the endocytosis of a diverse group of macromolecules, including modified low density lipoproteins (LDL). Isoform III does not internalize acetylated LDL.
Synonyms: Macrophage scavenger receptor; Macrophage acetylated LDL receptor I and II; MSR1; CD204 antigen
Gene: MSR1
Target: Scavenger receptor A1 (MSR1)
